Structure: kidney outer cortex
Species: Mus musculus
Database: Alliance of Genome Resources curated wild-type expression
Identifier: EMAPA:37485
Parent terms: part of renal cortex
Aspect: anatomical structure

Genes expressed here (1):
- Gpx3 (glutathione peroxidase 3): (TS28, RNA in situ) PMID:9508085
